Relations of Homo sapiens KRT71 in curated interaction databases, through Pathway Commons

KRT71 interacts with BAP1 (BioGRID) [PMID 35446349]; BMI1 (IntAct) [PMID 34316702]; COPS5 (IntAct/BioGRID) [PMID 21145461]; CUL2 (IntAct/BioGRID) [PMID 21145461]; CUL3 (IntAct/BioGRID) [PMID 21145461]; CUL4B (IntAct/BioGRID) [PMID 21145461]; CYLD (BioGRID) [PMID 27591049]; EIF4A3 (BioGRID) [PMID 23084401]; FHIP2A (IntAct) [PMID 34882091]; GABARAP (IntAct) [PMID 20562859]; GABARAPL2 (IntAct) [PMID 20562859]; HEXIM1 (BioGRID) [PMID 29845934]; KRT13 (IntAct/BioGRID) [PMID 25416956]; KRT15 (IntAct/BioGRID) [PMID 25416956, 32296183]; KRT16 (IntAct/BioGRID) [PMID 32296183]; KRT18 (IntAct/BioGRID) [PMID 32296183]; KRT19 (IntAct/BioGRID) [PMID 32296183]; KRT24 (IntAct/BioGRID) [PMID 32296183]; KRT25 (IntAct/BioGRID) [PMID 32296183]; KRT26 (IntAct/BioGRID) [PMID 32296183]; KRT27 (IntAct/BioGRID) [PMID 32296183]; KRT28 (IntAct/BioGRID) [PMID 32296183]; KRT31 (IntAct/BioGRID) [PMID 25416956, 32296183]; KRT33B (IntAct/BioGRID) [PMID 32296183]; KRT34 (IntAct/BioGRID) [PMID 32296183].
KRT71 interacts with KRT35 (IntAct/BioGRID) [PMID 32296183]; KRT37 (IntAct/BioGRID) [PMID 32296183]; KRT38 (IntAct/BioGRID) [PMID 25416956, 32296183]; KRT40 (IntAct/BioGRID) [PMID 25416956, 32296183]; MAP1LC3A (IntAct) [PMID 20562859]; MAP1LC3B (IntAct) [PMID 20562859]; PPT1 (BioGRID) [PMID 26217791]; RNF208 (BioGRID) [PMID 31862882]; USHBP1 (IntAct/BioGRID) [PMID 32296183]; WASHC3 (IntAct/BioGRID) [PMID 32296183]; YAP1 (IntAct) [PMID 28514442].
KRT71 is in a complex with KRT25 (IntAct) [PMID 14681455, 26181054, 32296183].